KLK1 (Homo sapiens): relations recorded in MSigDB transcription factor motif sets

KLK1 has its expression controlled by MYOD1; REPIN1; TCF3.